Organism: Macaca mulatta
Source: Gene Ontology annotations
Aspect: biological process
Evidence codes: IEA electronic annotation

Genes annotated directly: involved in, IEA (9):
- BPIFA1 (BPI fold containing family A member 1)
- CAV3 (caveolin 3)
- FXYD1 (FXYD domain containing ion transport regulator 1)
- NEDD4L (NEDD4 like E3 ubiquitin protein ligase)
- PTPN3 (protein tyrosine phosphatase non-receptor type 3)
- RANGRF (RAN guanine nucleotide release factor)
- SCN5A (sodium voltage-gated channel alpha subunit 5)
- SCN9A (sodium voltage-gated channel alpha subunit 9)
- WNK1 (WNK lysine deficient protein kinase 1)

Further genes annotated to more specific terms (13):
OSR1 FXYD5 FXYD3 ATP1B3 ATP1B1 ATP1B2 FXYD6 COMMD1 STK39 FXYD4 A0A5F7ZEM1 FXYD7 PCSK9

GO term: regulation of sodium ion transmembrane transport
Any process that modulates the frequency, rate or extent of sodium ion transmembrane transport.
Identifier: GO:1902305
Synonyms: regulation of sodium ion membrane transport
Parent terms: is a regulation of sodium ion transport; is a regulation of monoatomic cation transmembrane transport
Regulates: regulates sodium ion transmembrane transport
Child terms with annotated genes: negative regulation of sodium ion transmembrane transport (5); positive regulation of sodium ion transmembrane transport (10); regulation of sodium ion export across plasma membrane (10); regulation of sodium ion import across plasma membrane (2)
